# cfa-miR-8908b

Organism: Canis lupus familiaris
Source: miRDB v6.0
Method: targets predicted by MirTarget, scored from 50 to 100; a score above 80 is most likely real

Predicted targets, score 80 to 90 (15):
- ANO6 (anoctamin 6)
- CDH12 (cadherin 12)
- FRAS1 (Fraser extracellular matrix complex subunit 1)
- LOC106559183 (zinc finger protein 345)
- MBNL1 (muscleblind like splicing regulator 1)
- NUMBL (NUMB like endocytic adaptor protein)
- NUP54 (nucleoporin 54)
- PPP1R15B (protein phosphatase 1 regulatory subunit 15B)
- RBM22 (RNA binding motif protein 22)
- SCRN3 (secernin 3)
- STARD13 (StAR related lipid transfer domain containing 13)
- TGFB2 (transforming growth factor beta 2)
- USP53 (ubiquitin specific peptidase 53)
- UTP6 (UTP6 small subunit processome component)
- ZDHHC20 (zinc finger DHHC-type palmitoyltransferase 20)

Predicted targets, score 90 to 100 (11):
- BICC1 (BicC family RNA binding protein 1)
- C13H8orf76 (chromosome 13 C8orf76 homolog)
- KNTC1 (kinetochore associated 1)
- PAX9 (paired box 9)
- PEX2 (peroxisomal biogenesis factor 2)
- RNASE4 (ribonuclease, RNase A family, 4)
- RNF139 (ring finger protein 139)
- SCLT1 (sodium channel and clathrin linker 1)
- STEAP4 (STEAP4 metalloreductase)
- USP25 (ubiquitin specific peptidase 25)
- WIPF2 (WAS/WASL interacting protein family member 2)

Transcript models since retired from RefSeq, score 80 or more (63):
- XM_005639645
- XM_014112814
- XM_014116596
- XM_014120267
- XM_005629273
- XM_005634582
- XM_014110722
- XM_005634584
- XM_861130
- XM_005629272
- XM_014107993
- XM_005630352
- XM_014116597
- XM_014113933
- XM_014112812
- XM_014110721
- XM_005640265
- XM_014107996
- XM_005630354
- XM_014112728
- XM_014107995
- XM_014107997
- XM_545504
- XM_005630355
- XM_014119584
- XM_014113158
- XM_014109819
- XM_014116871
- XM_005617208
- XM_003435418
- XM_005634583
- XM_005642328
- XM_005634586
- XM_014107994
- XM_005635549
- XM_014108704
- XM_005632015
- XM_005630356
- XM_014107367
- XM_540152
- XM_014119583
- XM_005626080
- XM_005629271
- XM_014109820
- XM_014113156
- XM_005631802
- XM_014113157
- XM_005639324
- XM_005634581
- XM_014120275
- XM_005635472
- XM_005634585
- XM_005634579
- XM_005624535
- XM_014119235
- XM_014109818
- XM_014117511
- XM_848675
- XM_014121470
- XM_005630353
- XM_005634577
- XM_014106546
- XM_005642329
